Organism: Mus musculus
Source: Enrichr library MGI Mammalian Phenotype Level 4 2024
Set type: genes associated with a phenotype
Resource: http://www.informatics.jax.org/

Genes (26):
Atp2b2, Atp8b1, Bdnf, Cdh23, Ctsd, Egr2, Erbb2, Espn, Eya1, Gbx2, Hpn, Ids, Igf1, Kit, Tbx1, Man2b1, Mif, Myo15a, Ndp, Ntrk2, Pcdh15, Pou4f3, Slc17a8, Slc44a2, Tfap2a,
Tgfb2

Gene set: Abnormal Cochlear Ganglion Morphology MP:0002855
